Compound: GSK-3 Inhibitor XIII
Species: Homo sapiens
Database: DSigDB
Evidence: kinase inhibitor profiling, RBC panel

Targets (10):
- NTRK1 (neurotrophic receptor tyrosine kinase 1): 14.63% of control activity at 0.5uM
- GSK3A (glycogen synthase kinase 3 alpha): 11.28% of control activity at 0.5uM
- NTRK2 (neurotrophic receptor tyrosine kinase 2): 4.37% of control activity at 0.5uM
- NTRK3 (neurotrophic receptor tyrosine kinase 3): 2.01% of control activity at 0.5uM
- TNK2 (tyrosine kinase non receptor 2): 10.84% of control activity at 0.5uM
- FLT3 (fms related receptor tyrosine kinase 3): 10.49% of control activity at 0.5uM
- MAP3K9 (mitogen-activated protein kinase kinase kinase 9): 14.78% of control activity at 0.5uM
- RET (ret proto-oncogene): 8.76% of control activity at 0.5uM
- NUAK1 (NUAK family kinase 1): 3.88% of control activity at 0.5uM
- CSNK2A2 (casein kinase 2 alpha 2): 14.99% of control activity at 0.5uM
